branchiostegal ray 3
Danio rerio, ZFIN single-gene phenotypes, by affected structure or process

Branchiostegal ray that is the most posterior ray which ossifies first (3.4 mm NL).

Identifier: ZFA:0001280
Synonyms: branchiostegal rays 3
Parent terms: is a branchiostegal ray
Aspect: zebrafish anatomy

Genes whose perturbation gives this phenotype (5):
- acvr2aa (activin A receptor type 2Aa): (decreased size) WT + MO1-acvr2aa ZDB-PUB-050701-3; (shape) WT + MO1-acvr2aa ZDB-PUB-050701-3
- acvr2ba (activin A receptor type 2Ba): (decreased size) WT + MO1-acvr2ba ZDB-PUB-050701-3; (shape) WT + MO1-acvr2ba ZDB-PUB-050701-3
- furina (furin, paired basic amino acid cleaving enzyme a): (shape) furina<b963/b963> ZDB-PUB-060517-6; (shape) furina<td204e/td204e> ZDB-PUB-060517-6; (shape) furina<tg419/tg419> ZDB-PUB-060517-6
- mef2ca (myocyte enhancer factor 2ca): (increased variability) mef2ca<b1086/b1086> (AB) ZDB-PUB-140108-17
- plcb3 (phospholipase C, beta 3 (phosphatidylinositol-specific)): (aplastic) plcb3<th210/th210> (AB) ZDB-PUB-070210-22; (shape) AB + MO1-plcb3 + MO2-plcb3 ZDB-PUB-070210-22; (shape) plcb3<th210/+> (AB) ZDB-PUB-070210-22; 4 more
